Organism: Rattus norvegicus
Source: Rat Genome Database disease ontology annotations
Evidence codes: ISO sequence orthology

Genes annotated directly (1):
- Src (SRC proto-oncogene, non-receptor tyrosine kinase): ISO from OMIM; ISO from ClinVar PMID:25741868

Disease: Thrombocytopenia 6
An autosomal dominant hematologic disorder characterized by increased bleeding episodes due to reduced platelet count and abnormal platelet morphology resulting from defective megakaryopoiesis. (OMIM)
Identifier: DOID:9005009
Synonyms: autosomal dominant thrombocytopenia-6; THC6
Parent terms: is a thrombocytopenia
